# dATP catabolic process (GO:0046061)

Organism: Mus musculus
Source: miEAA, GO Annotations indirect mature

microRNAs (6):
- mmu-miR-185-5p
- mmu-miR-1943-5p
- mmu-miR-335-5p
- mmu-miR-3473a
- mmu-miR-541-5p
- mmu-miR-882
